Microvillus inclusions
Homo sapiens, Human Phenotype Ontology gene annotations

The presence of vacuoles bearing centripetal microvilli in small gut villus enterocytes.

Identifier: HP:0033995
Parent terms: is a Abnormal small intestinal villus morphology

Genes with this phenotype in their diseases (1):
- STX3 (syntaxin 3): diarrhea 12, with microvillus atrophy (OMIM:619445, 1/1)
